L-cysteine biosynthetic process
Bos taurus, Gene Ontology annotations

The chemical reactions and pathways resulting in the formation of L-cysteine, 2-amino-3-mercaptopropanoic acid.

Identifier: GO:0019344
Synonyms: cysteine anabolism; cysteine biosynthesis; cysteine formation; cysteine synthesis
Parent terms: is a sulfur amino acid biosynthetic process; is a serine family amino acid biosynthetic process; is a proteinogenic amino acid biosynthetic process
Aspect: biological process
Evidence codes: IBA biological aspect of ancestor; IEA electronic annotation; ISS sequence or structural similarity

Genes annotated directly (4):
- A0A3Q1M2L1: involved in, IBA; IEA
- CBS (cystathionine beta-synthase): involved in, IEA
- CTH (cystathionine gamma-lyase): involved in, ISS; IBA; IEA
- GGT1 (gamma-glutamyltransferase 1): involved in, IEA
